# histone H3K23 acetyltransferase activity

Organism: Macaca mulatta
Source: Gene Ontology annotations
Aspect: molecular function
Evidence codes: IEA electronic annotation

Catalysis of the reaction: acetyl-CoA + histone H3 L-lysine (position 23) = CoA + histone H3 N6-acetyl-L-lysine (position 23).

Genes annotated directly (1):
- KAT7 (lysine acetyltransferase 7): enables, IEA

Identifier: GO:0043994
Synonyms: histone acetylase activity (H3-K23 specific); histone acetyltransferase activity (H3-K23 specific); histone H3-K23 acetyltransferase activity; histone lysine N-acetyltransferase activity (H3-K23 specific)
Parent terms: is a histone H3 acetyltransferase activity
